Driver genes in HCC
Homo sapiens, IntOGen compendium of mutational cancer drivers

Parent terms: is a Cancer driver genes, all tumour types

Drivers (111):
- ACVR2A (activin A receptor type 2A): loss of function, (3% of 211 samples, ICGC_WXS_HCC_LICA_FR_2019); (4% of 213 samples, ICGC_WXS_HCC_LINC_JP_2019); 1 more
- AFF4 (ALF transcription elongation factor 4): activating, (2% of 213 samples, ICGC_WXS_HCC_LINC_JP_2019)
- AKAP9 (A-kinase anchoring protein 9): activating, (16% of 32 samples, ICGC_WGS_HCC_LICA_FR_2019)
- ALK (ALK receptor tyrosine kinase): activating, (7% of 30 samples, ICGC_WXS_HCC_LIAD_FR_2019)
- APC (APC regulator of Wnt signaling pathway): loss of function, (5% of 314 samples, PCAWG_WGS_LIVER_HCC); (25% of 115 samples, ICGC_WXS_HCC_LICA_CN_STRELKA_2019)
- ARID1A (AT-rich interaction domain 1A): loss of function, (12% of 52 samples, HARTWIG_WGS_HCC_2023); (3% of 231 samples, CBIOP_WXS_HCC_AMC_PRV); 6 more
- ARID1B (AT-rich interaction domain 1B): loss of function, (1% of 211 samples, ICGC_WXS_HCC_LICA_FR_2019)
- ARID2 (AT-rich interaction domain 2): loss of function, (4% of 52 samples, HARTWIG_WGS_HCC_2023); (3% of 231 samples, CBIOP_WXS_HCC_AMC_PRV); 4 more | activating, (8% of 24 samples, ICGC_WGS_HCC_LICA_CN_VARSCAN_2019); (9% of 32 samples, ICGC_WGS_HCC_LICA_FR_2019)
- ATM (ATM serine/threonine kinase): loss of function, (5% of 211 samples, ICGC_WXS_HCC_LICA_FR_2019); (3% of 360 samples, TCGA_WXS_HCC)
- AXIN1 (axin 1): loss of function, (4% of 231 samples, CBIOP_WXS_HCC_AMC_PRV); (6% of 175 samples, ICGC_WXS_HCC_LICA_CN_VARSCAN_2019); 5 more
- BAP1 (BRCA1 associated deubiquitinase 1): loss of function, (2% of 211 samples, ICGC_WXS_HCC_LICA_FR_2019); (3% of 314 samples, PCAWG_WGS_LIVER_HCC); 1 more
- BIRC6 (baculoviral IAP repeat containing 6): loss of function, (5% of 360 samples, TCGA_WXS_HCC)
- BRCA2 (BRCA2 DNA repair associated): activating, (9% of 32 samples, ICGC_WGS_HCC_LICA_FR_2019)
- BRD7 (bromodomain containing 7): loss of function, (9% of 32 samples, ICGC_WGS_HCC_LICA_FR_2019); (2% of 314 samples, PCAWG_WGS_LIVER_HCC); 1 more
- CACNA1D (calcium voltage-gated channel subunit alpha1 D): activating, (3% of 175 samples, ICGC_WXS_HCC_LICA_CN_VARSCAN_2019)
- CARD11 (caspase recruitment domain family member 11): activating, (8% of 24 samples, ICGC_WGS_HCC_LICA_CN_VARSCAN_2019) | loss of function, (3% of 175 samples, ICGC_WXS_HCC_LICA_CN_VARSCAN_2019)
- CDH11 (cadherin 11): activating, (2% of 314 samples, PCAWG_WGS_LIVER_HCC)
- CDKN1A (cyclin dependent kinase inhibitor 1A): loss of function, (1% of 231 samples, CBIOP_WXS_HCC_AMC_PRV); (2% of 314 samples, PCAWG_WGS_LIVER_HCC) | activating, (2% of 360 samples, TCGA_WXS_HCC)
- CDKN1B (cyclin dependent kinase inhibitor 1B): loss of function, (2% of 231 samples, CBIOP_WXS_HCC_AMC_PRV)
- CDKN2A (cyclin dependent kinase inhibitor 2A): activating, (1% of 231 samples, CBIOP_WXS_HCC_AMC_PRV); (2% of 175 samples, ICGC_WXS_HCC_LICA_CN_VARSCAN_2019); 1 more | loss of function, (3% of 211 samples, ICGC_WXS_HCC_LICA_FR_2019); (3% of 213 samples, ICGC_WXS_HCC_LINC_JP_2019); 1 more
- CIC (capicua transcriptional repressor): loss of function, (4% of 52 samples, HARTWIG_WGS_HCC_2023)
- CLTC (clathrin heavy chain): activating, (2% of 211 samples, ICGC_WXS_HCC_LICA_FR_2019)
- CLTCL1 (clathrin heavy chain like 1): loss of function, (3% of 314 samples, PCAWG_WGS_LIVER_HCC)
- CREBBP (CREB binding lysine acetyltransferase): activating, (4% of 52 samples, HARTWIG_WGS_HCC_2023); (12% of 32 samples, ICGC_WGS_HCC_LICA_FR_2019)
- CSMD3 (CUB and Sushi multiple domains 3): activating, (22% of 32 samples, ICGC_WGS_HCC_LICA_FR_2019); (9% of 175 samples, ICGC_WXS_HCC_LICA_CN_VARSCAN_2019); 2 more
- CTNNA2 (catenin alpha 2): activating, (3% of 175 samples, ICGC_WXS_HCC_LICA_CN_VARSCAN_2019)
- CTNNB1 (catenin beta 1): activating, (35% of 52 samples, HARTWIG_WGS_HCC_2023); (22% of 231 samples, CBIOP_WXS_HCC_AMC_PRV); 7 more
- DCC (DCC netrin 1 receptor): activating, (3% of 175 samples, ICGC_WXS_HCC_LICA_CN_VARSCAN_2019)
- DDR2 (discoidin domain receptor tyrosine kinase 2): loss of function, (1% of 175 samples, ICGC_WXS_HCC_LICA_CN_VARSCAN_2019)
- DHX9 (DExH-box helicase 9): activating, (3% of 360 samples, TCGA_WXS_HCC)
- DNMT3A (DNA methyltransferase 3 alpha): loss of function, (2% of 213 samples, ICGC_WXS_HCC_LINC_JP_2019)
- EP300 (EP300 lysine acetyltransferase): activating, (2% of 314 samples, PCAWG_WGS_LIVER_HCC)
- EPHA7 (EPH receptor A7): activating, (9% of 32 samples, ICGC_WGS_HCC_LICA_FR_2019)
- ERBB4 (erb-b2 receptor tyrosine kinase 4): loss of function, (3% of 231 samples, CBIOP_WXS_HCC_AMC_PRV)
- FAT4 (FAT atypical cadherin 4): loss of function, (8% of 52 samples, HARTWIG_WGS_HCC_2023) | activating, (9% of 32 samples, ICGC_WGS_HCC_LICA_FR_2019); (7% of 213 samples, ICGC_WXS_HCC_LINC_JP_2019)
- FBLN2 (fibulin 2): loss of function, (1% of 211 samples, ICGC_WXS_HCC_LICA_FR_2019)
- FLT4 (fms related receptor tyrosine kinase 4): loss of function, (4% of 52 samples, HARTWIG_WGS_HCC_2023)
- FUS (FUS DNA/RNA binding protein): ambiguous mode, (20% of 115 samples, ICGC_WXS_HCC_LICA_CN_STRELKA_2019)
- GMPS (guanosine monophosphate synthase): activating, (1% of 360 samples, TCGA_WXS_HCC)
- GNAQ (G protein subunit alpha q): loss of function, (20% of 115 samples, ICGC_WXS_HCC_LICA_CN_STRELKA_2019)
- GNAS (GNAS complex locus): activating, (1% of 360 samples, TCGA_WXS_HCC)
- HNF1A (HNF1 homeobox A): loss of function, (13% of 30 samples, ICGC_WXS_HCC_LIAD_FR_2019); (2% of 360 samples, TCGA_WXS_HCC) | activating, (3% of 211 samples, ICGC_WXS_HCC_LICA_FR_2019)
- HNRNPA2B1 (heterogeneous nuclear ribonucleoprotein A2/B1): activating, (3% of 231 samples, CBIOP_WXS_HCC_AMC_PRV)
- IDH1 (isocitrate dehydrogenase (NADP(+)) 1): activating, (2% of 314 samples, PCAWG_WGS_LIVER_HCC); (2% of 360 samples, TCGA_WXS_HCC)
- IL6ST (interleukin 6 cytokine family signal transducer): ambiguous mode, (23% of 30 samples, ICGC_WXS_HCC_LIAD_FR_2019) | loss of function, (3% of 360 samples, TCGA_WXS_HCC)
- IL7R (interleukin 7 receptor): loss of function, (1% of 213 samples, ICGC_WXS_HCC_LINC_JP_2019)
- KDM6A (lysine demethylase 6A): loss of function, (1% of 213 samples, ICGC_WXS_HCC_LINC_JP_2019); (1% of 314 samples, PCAWG_WGS_LIVER_HCC)
- KEAP1 (kelch like ECH associated protein 1): activating, (3% of 314 samples, PCAWG_WGS_LIVER_HCC); (4% of 360 samples, TCGA_WXS_HCC)
- KLF4 (KLF transcription factor 4): ambiguous mode, (10% of 115 samples, ICGC_WXS_HCC_LICA_CN_STRELKA_2019)
- KMT2A (lysine methyltransferase 2A): loss of function, (8% of 24 samples, ICGC_WGS_HCC_LICA_CN_VARSCAN_2019); (5% of 231 samples, CBIOP_WXS_HCC_AMC_PRV) | ambiguous mode, (31% of 115 samples, ICGC_WXS_HCC_LICA_CN_STRELKA_2019)
- KMT2B (lysine methyltransferase 2B): loss of function, (4% of 360 samples, TCGA_WXS_HCC)
- KMT2C (lysine methyltransferase 2C): activating, (6% of 52 samples, HARTWIG_WGS_HCC_2023)
- KMT2D (lysine methyltransferase 2D): loss of function, (5% of 231 samples, CBIOP_WXS_HCC_AMC_PRV); (6% of 360 samples, TCGA_WXS_HCC) | activating, (9% of 32 samples, ICGC_WGS_HCC_LICA_FR_2019); (5% of 211 samples, ICGC_WXS_HCC_LICA_FR_2019)
- KNL1 (kinetochore scaffold 1): loss of function, (6% of 52 samples, HARTWIG_WGS_HCC_2023)
- KRAS (KRas proto-oncogene, GTPase): activating, (2% of 360 samples, TCGA_WXS_HCC); (13% of 115 samples, ICGC_WXS_HCC_LICA_CN_STRELKA_2019)
- LEF1 (lymphoid enhancer binding factor 1): loss of function, (1% of 213 samples, ICGC_WXS_HCC_LINC_JP_2019)
- LRP1B (LDL receptor related protein 1B): activating, (10% of 52 samples, HARTWIG_WGS_HCC_2023) | loss of function, (9% of 231 samples, CBIOP_WXS_HCC_AMC_PRV)
- LZTR1 (leucine zipper like post translational regulator 1): loss of function, (1% of 360 samples, TCGA_WXS_HCC)
- MAP2K4 (mitogen-activated protein kinase kinase 4): activating, (12% of 115 samples, ICGC_WXS_HCC_LICA_CN_STRELKA_2019)
- MAP3K1 (mitogen-activated protein kinase kinase kinase 1): activating, (8% of 52 samples, HARTWIG_WGS_HCC_2023)
- MAPK1 (mitogen-activated protein kinase 1): activating, (2% of 175 samples, ICGC_WXS_HCC_LICA_CN_VARSCAN_2019)
- MEN1 (menin 1): loss of function, (1% of 211 samples, ICGC_WXS_HCC_LICA_FR_2019)
- MTOR (mechanistic target of rapamycin kinase): activating, (1% of 213 samples, ICGC_WXS_HCC_LINC_JP_2019)
- MUC6 (mucin 6, oligomeric mucus/gel-forming (gene/pseudogene)): activating, (3% of 175 samples, ICGC_WXS_HCC_LICA_CN_VARSCAN_2019)
- MYO5A (myosin VA): ambiguous mode, (28% of 115 samples, ICGC_WXS_HCC_LICA_CN_STRELKA_2019)
- N4BP2 (NEDD4 binding protein 2): activating, (2% of 314 samples, PCAWG_WGS_LIVER_HCC)
- NBEA (neurobeachin): loss of function, (16% of 32 samples, ICGC_WGS_HCC_LICA_FR_2019); (6% of 360 samples, TCGA_WXS_HCC) | activating, (41% of 115 samples, ICGC_WXS_HCC_LICA_CN_STRELKA_2019)
- NCOR2 (nuclear receptor corepressor 2): activating, (4% of 52 samples, HARTWIG_WGS_HCC_2023) | loss of function, (2% of 175 samples, ICGC_WXS_HCC_LICA_CN_VARSCAN_2019)
- NF1 (neurofibromin 1): loss of function, (3% of 213 samples, ICGC_WXS_HCC_LINC_JP_2019); (40% of 115 samples, ICGC_WXS_HCC_LICA_CN_STRELKA_2019)
- NF2 (NF2, moesin-ezrin-radixin like (MERLIN) tumor suppressor): loss of function, (2% of 360 samples, TCGA_WXS_HCC)
- NFE2L2 (NFE2 like bZIP transcription factor 2): activating, (6% of 211 samples, ICGC_WXS_HCC_LICA_FR_2019); (6% of 213 samples, ICGC_WXS_HCC_LINC_JP_2019); 1 more | loss of function, (3% of 360 samples, TCGA_WXS_HCC)
- NPM1 (nucleophosmin 1): activating, (1% of 213 samples, ICGC_WXS_HCC_LINC_JP_2019)
- NRAS (NRAS proto-oncogene, GTPase): activating, (1% of 360 samples, TCGA_WXS_HCC)
- PABPC1 (poly(A) binding protein cytoplasmic 1): activating, (43% of 115 samples, ICGC_WXS_HCC_LICA_CN_STRELKA_2019)
- PIK3CA (phosphatidylinositol-4,5-bisphosphate 3-kinase catalytic subunit alpha): activating, (2% of 211 samples, ICGC_WXS_HCC_LICA_FR_2019); (3% of 213 samples, ICGC_WXS_HCC_LINC_JP_2019); 1 more
- PMS2 (PMS1 homolog 2, mismatch repair system component): ambiguous mode, (23% of 115 samples, ICGC_WXS_HCC_LICA_CN_STRELKA_2019)
- PRDM2 (PR/SET domain 2): loss of function, (1% of 175 samples, ICGC_WXS_HCC_LICA_CN_VARSCAN_2019)
- PREX2 (phosphatidylinositol-3,4,5-trisphosphate dependent Rac exchange factor 2): activating, (5% of 211 samples, ICGC_WXS_HCC_LICA_FR_2019)
- PTEN (phosphatase and tensin homolog): loss of function, (2% of 314 samples, PCAWG_WGS_LIVER_HCC)
- PTPRC (protein tyrosine phosphatase receptor type C): activating, (20% of 115 samples, ICGC_WXS_HCC_LICA_CN_STRELKA_2019)
- PTPRT (protein tyrosine phosphatase receptor type T): activating, (8% of 24 samples, ICGC_WGS_HCC_LICA_CN_VARSCAN_2019)
- RANBP2 (RAN binding protein 2): loss of function, (3% of 314 samples, PCAWG_WGS_LIVER_HCC) | ambiguous mode, (30% of 115 samples, ICGC_WXS_HCC_LICA_CN_STRELKA_2019)
- RB1 (RB transcriptional corepressor 1): loss of function, (12% of 24 samples, ICGC_WGS_HCC_LICA_CN_VARSCAN_2019); (4% of 231 samples, CBIOP_WXS_HCC_AMC_PRV); 4 more | activating, (1% of 213 samples, ICGC_WXS_HCC_LINC_JP_2019)
- RGPD3 (RANBP2 like and GRIP domain containing 3): loss of function, (21% of 115 samples, ICGC_WXS_HCC_LICA_CN_STRELKA_2019)
- ROBO2 (roundabout guidance receptor 2): activating, (5% of 175 samples, ICGC_WXS_HCC_LICA_CN_VARSCAN_2019)
- ROS1 (ROS proto-oncogene 1, receptor tyrosine kinase): loss of function, (10% of 52 samples, HARTWIG_WGS_HCC_2023)
- RPL22 (ribosomal protein L22): loss of function, (1% of 211 samples, ICGC_WXS_HCC_LICA_FR_2019)
- RPS6KA3 (ribosomal protein S6 kinase A3): loss of function, (3% of 231 samples, CBIOP_WXS_HCC_AMC_PRV); (4% of 211 samples, ICGC_WXS_HCC_LICA_FR_2019); 2 more
- RUNX1T1 (RUNX1 partner transcriptional co-repressor 1): loss of function, (2% of 314 samples, PCAWG_WGS_LIVER_HCC)
- SDHA (succinate dehydrogenase complex flavoprotein subunit A): ambiguous mode, (19% of 115 samples, ICGC_WXS_HCC_LICA_CN_STRELKA_2019)
- SETD2 (SET domain containing 2, histone lysine methyltransferase): loss of function, (3% of 175 samples, ICGC_WXS_HCC_LICA_CN_VARSCAN_2019)
- SETDB1 (SET domain bifurcated histone lysine methyltransferase 1): activating, (4% of 314 samples, PCAWG_WGS_LIVER_HCC)
- SF3B1 (splicing factor 3b subunit 1): activating, (3% of 314 samples, PCAWG_WGS_LIVER_HCC)
- SMARCA4 (SWI/SNF related BAF chromatin remodeling complex subunit ATPase 4): activating, (2% of 360 samples, TCGA_WXS_HCC)
- SMO (smoothened, frizzled class receptor): activating, (2% of 211 samples, ICGC_WXS_HCC_LICA_FR_2019)
- TAL1 (TAL bHLH transcription factor 1, erythroid differentiation factor): ambiguous mode, (4% of 115 samples, ICGC_WXS_HCC_LICA_CN_STRELKA_2019)
- TCF7L2 (transcription factor 7 like 2): loss of function, (2% of 213 samples, ICGC_WXS_HCC_LINC_JP_2019)
- TET1 (tet methylcytosine dioxygenase 1): loss of function, (3% of 314 samples, PCAWG_WGS_LIVER_HCC)
- TFG (trafficking from ER to golgi regulator): activating, (1% of 314 samples, PCAWG_WGS_LIVER_HCC)
- TOP1 (DNA topoisomerase I): activating, (17% of 115 samples, ICGC_WXS_HCC_LICA_CN_STRELKA_2019)
- TP53 (tumor protein p53): loss of function, (29% of 52 samples, HARTWIG_WGS_HCC_2023); (17% of 24 samples, ICGC_WGS_HCC_LICA_CN_VARSCAN_2019); 7 more | activating, (16% of 32 samples, ICGC_WGS_HCC_LICA_FR_2019)
- TPR (translocated promoter region, nuclear basket protein): activating, (7% of 30 samples, ICGC_WXS_HCC_LIAD_FR_2019)
- TSC1 (TSC complex subunit 1): loss of function, (2% of 211 samples, ICGC_WXS_HCC_LICA_FR_2019); (1% of 213 samples, ICGC_WXS_HCC_LINC_JP_2019); 1 more
- TSC2 (TSC complex subunit 2): loss of function, (3% of 231 samples, CBIOP_WXS_HCC_AMC_PRV); (3% of 211 samples, ICGC_WXS_HCC_LICA_FR_2019); 3 more
- USP6 (ubiquitin specific peptidase 6): ambiguous mode, (33% of 115 samples, ICGC_WXS_HCC_LICA_CN_STRELKA_2019)
- USP8 (ubiquitin specific peptidase 8): activating, (3% of 231 samples, CBIOP_WXS_HCC_AMC_PRV)
- USP9X (ubiquitin specific peptidase 9 X-linked): loss of function, (2% of 314 samples, PCAWG_WGS_LIVER_HCC)
- WNK2 (WNK lysine deficient protein kinase 2): activating, (3% of 231 samples, CBIOP_WXS_HCC_AMC_PRV)
- ZFHX3 (zinc finger homeobox 3): loss of function, (6% of 32 samples, ICGC_WGS_HCC_LICA_FR_2019); (33% of 115 samples, ICGC_WXS_HCC_LICA_CN_STRELKA_2019)
- ZNF429 (zinc finger protein 429): ambiguous mode, (16% of 115 samples, ICGC_WXS_HCC_LICA_CN_STRELKA_2019)
- ZNF521 (zinc finger protein 521): loss of function, (4% of 52 samples, HARTWIG_WGS_HCC_2023)
